microRNA set: LPCAT2
Species: Homo sapiens
Database: miEAA, miRTarBase mature

microRNAs (4):
hsa-miR-1827, hsa-miR-2682-5p, hsa-miR-34b-5p, hsa-miR-449c-5p
